regulation of oskar mRNA translation (GO:0046011)
Drosophila melanogaster, FlyEnrichr library GO Biological Process GeneRIF Predicted zscore

Set type: genes predicted for the term from their co-expression with genes already linked to it

Genes (111):
Acf, ADD1, ana1, asp, Bap170, bin3, Blm, btz, Bub1, Capr, Cenp-C, Chd1, chif, clu, CycE, CycT, da, del, dom, dx, E(bx), east, eIF4E1, elg1, Etl1,
feo, fs(1)h, fs(1)N, Fs(2)Ket, G9a, Gem3, Girdin, Grip84, Gug, gwl, H, hang, Hira, hop, Ino80, Jarid2, JIL-1, Klp10A, lin, mahe, mask, Mcm2, mld, mnb, msk,
msl-1, msps, Mgtor, mu2, mud, mus101, Naa15-16, nej, nito, NSD, Nup153, Nup154, Nup358, osa, otu, ovo, Pcl, pcm, pds5, PDZ-GEF, PolD1, PolH, Polr2A, pps, Ranbp21,
raptor, Rbf, rictor, rig, rin, rno, rod, Rok, Rtf1, Sas-4, Scm, Set8, skd, slpr, smg, Spc105R, spd-2, srl, SRPK, ssp2, stg, stx, Su(z)12, Sym, Taf4,
Tlk, Top2, tral, tws, Uba1, Ubr3, Usp7, wisp, woc, yem, zld
